# Bietti crystalline corneoretinal dystrophy

Organism: Homo sapiens
Source: Rat Genome Database disease ontology annotations
Evidence codes: EXP inferred from experiment; IAGP association of genotype and phenotype; ISS sequence or structural similarity

A retinal degeneration that is characterized by crystals in the cornea, shiny deposits on the retina and progressive atrophy of the retina, choriocapillaris and choroid, has material basis in autosomal recessive inheritance of homozygous or compound heterozygous mutation in the CYP4V2 gene on chromosome 4q35.

Genes annotated directly (3):
- TH (tyrosine hydroxylase): IAGP from ClinVar PMID:25741868
- ABCA4 (ATP binding cassette subfamily A member 4): IAGP from ClinVar PMID:10958761; IAGP from ClinVar PMID:30718709
- CYP4V2 (cytochrome P450 family 4 subfamily V member 2): EXP from CTD; IAGP from ClinVar; IAGP from OMIM; 12 more

Identifier: DOID:0050664
Synonyms: BCD; Bietti's crystalline corneoretinal dystrophy; Bietti's crystalline dystrophy; Bietti Crystalline Dystrophy; Bietti Crystalline Retinopathy; Bietti tapetoretinal degeneration with marginal corneal dystrophy
Parent terms: is a corneal dystrophy; is a retinal disease; is a retinal degeneration
